# CCAUCGA

Organism: Rattus norvegicus
Source: miEAA, miRBase Seed family mature

microRNAs (2):
rno-miR-181a-1-3p, rno-miR-181c-3p
